Gene set: CHL1 interactions
Species: Homo sapiens
Database: Harmonizome dataset Reactome Pathways 2024
Link: https://reactome.org/PathwayBrowser/#/R-HSA-447041
Set type: pathway
Association: protein-pathway associations from curated pathways
Measurement: association by literature curation

Genes (9):
HSPA8, ANK1, ITGB1, ITGA10, ITGA1, CHL1, NRP1, CNTN6, ITGA2
